Set: MP_ABNORMAL_MYOCARDIAL_FIBER_MITOCHONDRIAL_MORPHOLOGY
Species: Mus musculus
Database: MSigDB 2026.2.Mm, Mammalian Phenotype Ontology
Description: any structural anomaly of the semiautonomous, self replicating organelles in myocardial fibers
Exact source: MP:0014343

Members (31):
Aars1, Abl1, Acadvl, Atpaf1, Bcl2l13, Chchd10, Cmtm3, Des, Dguok, Dnm1l, Ecsit, Erp44, Hdac2, Hey2, Lep, Lmod2, Micu2, mt-Rnr2, Mto1, Pnpla2, Ppara, Ppargc1b, Pptc7, Ptcd2, Pten,
Sod2, Sucla2, Tecrl, Tk2, Vcl, Vegfa
